# LTF (lactotransferrin)

Organism: Homo sapiens
Source: ChEA3 tissue library, all tissues
Content: genes co-expressed with the factor in samples of this tissue

Co-expressed genes (300):
CAMP, BPI, RETN, PGLYRP1, MMP8, DEFA1B, DEFA1, CEACAM8, DEFA3, RFLNB, ADGRG3, DEFA4, CSN3, LALBA, CSN1S1, CSN2, BTN1A1, CSN1S2AP, CHRDL2, XDH, FCAR, STOM, S100A8, CLEC4D, ARG1,
ABCA13, ITGAM, PADI4, OLAH, RNASE3, ELF5, B4GALT5, CRISP3, CYP4F3, RAB44, CEBPE, PLBD1, AP5B1, FUT4, CSGALNACT2, PRG3, GCA, PTPRE, HBM, MRTFA, EMB, S100A12, TSPO2, IVNS1ABP, GFI1,
MS4A3, S100A9, CIDEA, HK3, FCN1, MTMR3, CYBB, TRIM10, ITPRIP, RCOR1, CEL, ALOX5, LYZ, MAPK14, CELP, FABP3, JDP2, AC018755.18, CHIT1, CCDC88B, GRK2, IL17RA, CH17-296N19.1, LCN2, CEACAM3,
TMEM170B, CORO7, CDA, E2F2, ANXA3, FAM107B, DENND3, RAB27A, DOK3, HBB, NBEAL2, UGCG, RGL4, CLDN8, CA6, HLX, TSPO, SERPINB10, FOLR3, ANKRD13D, TKT, HBD, SLCO4C1, SIGLEC5, NLRC4,
RASSF2, EPB42, MCEMP1, LTA4H, FHIP1B, CA1, PYGL, ATG2A, IFIT1B, PADI2, TBC1D2B, PPP2R5A, ULK1, CCND3, PIGQ, IKZF1, SLC9A8, PGD, KLF13, VSTM1, PRAM1, NTNG2, HRH2, EEIG2, BST1,
H1-10, GTPBP1, FMNL1, MED13L, CORO1A, RNASE2, EPX, P2RY13, OSCAR, STAC2, NCF4, IL18RAP, S100P, C19orf38, STXBP2, GRK6, SIGLEC14, TREML2, SLC22A15, IRAK3, CFP, SLC8B1, THEMIS2, TRIB1, CD5L,
KEL, ZSWIM8, SNX18, CLTCL1, TET3, DYSF, ARRB2, LTB4R, H1-0, PIK3CG, NADK, HNRNPA1P49, MUC15, TATDN2, CMTM6, AHSP, STAT3, ATP11B, MAPKAPK2, HMGB2, EFHD1, AGFG1, APOBR, SLED1, RELL1,
RBM38, ATXN1L, BAZ2A, SERTAD2, TMEM63A, AMPD3, SOSTDC1, EP300, FGR, OLFM4, VSIR, GRN, SIRPB1, GPAT2, RASSF5, CITED4, UBN1, F8A3, MYH9, ZNF865, B4GALT1, ABCA7, TC2N, CTD-3214H19.16, UBE2FP1,
UNC13D, ARHGAP4, AC069513.1, LGALS12, PSTPIP1, HBA1, SMCR8, SOS2, KCNK7, MICAL1, MSRB1, TP53INP2, RP5-1042K10.12, ALAD, PLEKHM1P1, CLEC12A, MCL1, SPI1, ZNF787, RANBP10, SRGN, ANK1, MYO9B, HBA2, GPR160,
TGOLN2, RELT, EFHD2, LDB1, LPCAT2, CEACAM1, ERMAP, SOWAHD, CD101, AC093162.5, STBD1, GYG1, ARAP1, ALOX5AP, RNF166, ELF4, PRKCD, FOSL2, MBD6, PHB1P9, CX3CL1, SPTA1, LASP1, IGKV6-21, CPNE2,
APMAP, HMBS, CAT, FBXO9, EHBP1L1, ZFP92, SUN2, ZNF592, ROCK1, MAN2A2, RIOK3, GNAI2, IRF2BP2, TYK2, GYPA, TRABD, PTK2B, KIF21B, GLIPR2, XPO7, TNFSF13, ANXA11, DGKZ, GGTA1P, SPTB,
FBXL5, CHI3L1, NCKAP1L, STX11, IRS2, ARHGAP30, APAF1, BHLHA15, GMIP, MNDA, TMEM127, GPR141, PNPLA2, PTPN6, SEC14L1, FURIN, NATD1, SCPEP1, TCN1, CYBA, LTB4R2, FES, IL33, MXD1, ZBTB34
